# GOBP_MEMBRANE_RAFT_LOCALIZATION

Organism: Homo sapiens
Source: MSigDB 2026.2.Hs, GO biological process

membrane raft localization

Members (8):
NAXE, YJEFN3, LAT, RALA, CD2, GSN, PTPRC, MAL

Exact source: GO:0051665
